# negative regulation of cholesterol transport

Organism: Homo sapiens
Source: Harmonizome dataset GO Biological Process Annotations 2023
Set type: biological process
Association: gene-biological process associations from curated gene annotations
Measurement: association by literature curation

Any process that stops, prevents, or reduces the frequency, rate or extent of the directed movement of cholesterol into, out of or within a cell, or between cells, by means of some agent such as a transporter or pore. (Gene Ontology, GO_0032375)

Genes (11):
- ABCA2 (ATP binding cassette subfamily A member 2)
- ABCG5 (ATP binding cassette subfamily G member 5)
- ABCG8 (ATP binding cassette subfamily G member 8)
- APOA2 (apolipoprotein A2)
- APOC1 (apolipoprotein C1)
- APOC2 (apolipoprotein C2)
- APOC3 (apolipoprotein C3)
- NFKB1 (nuclear factor kappa B subunit 1)
- PLA2G10 (phospholipase A2 group X)
- SHH (sonic hedgehog signaling molecule)
- SREBF2 (sterol regulatory element binding transcription factor 2)

Link: http://amigo.geneontology.org/amigo/term/GO_0032375
